ZNF80 (zinc finger protein 80)
Homo sapiens, ChEA3 tissue library, innate immunity

Content: genes co-expressed with the factor in samples of this tissue

Co-expressed genes (300):
CTD-2562G15.2, RPL34P22, ELMO2P1, RP11-708L7.9, MRPS18BP2, RP11-180P8.5, OR7E102P, RP11-641C17.3, RP11-639F1.3, GTSF1L, RP11-116B19.2, RP11-349G13.3, RP11-624D20.1, RP11-763B22.11, RP11-239C9.1, RP11-417N10.3, CBLL2, SNRPGP5, OSTCP8, AC008427.2, RP11-1006G14.3, RP11-536P16.5, MAGEA8, NDUFA5P11, RBPJP6,
COX6CP17, RP1-300I2.2, BDP1P, RP11-298C3.2, RP11-248J23.7, RP11-479O9.3, IGLV1-44, TMEM225, MRPL49P1, RP11-401E9.3, AC069063.2, HMGN2P31, RP11-758G22.2, AC092610.12, TUFMP1, RP11-392O18.2, AC009237.8, LL0XNC01-221F2.2, RP11-54F2.1, LINGO4, RP11-1275J23.3, TDRD15, PPIAP16, RPS3AP33, ZNF123P,
KRT8P15, BPIFC, RP11-130L8.3, RP11-359H3.1, RP11-152C15.1, AC069513.1, AC006539.2, RP11-137N23.1, ZNF573, TLCD4-RWDD3, MRAP, GRK6P1, ATP5PDP4, TRAJ60, RP11-83M16.3, EIF4EP1, ODCP, CFAP57, RP11-665C16.1, RP11-55J15.2, RP11-48B14.1, RP11-435F17.3, RP11-809N8.5, AP1B1P1, HNRNPA1P55,
OSTCP1, TUBA3D, ELOA3DP, GAPDHP25, RP11-548K12.6, RFTN1P1, NRN1L, RP11-209A2.1, HNRNPA1P33, RP3-348I23.3, AC016753.1, RP11-490K7.1, RP11-40A7.2, RP5-1099D15.1, RP4-809F4.1, IQCH, RPS13P2, AC213203.1, KLKP1, TFF2, RNF207, RPS4XP8, AC009022.1, RPL3P9, EEFSEC,
WRAP53, RP11-219G10.1, RASGEF1C, NPM1P21, RP11-65E22.2, NAP1L4P1, RP11-708L7.7, RPL13P2, RPL5P4, ADGRF3, RP11-267J23.4, RP5-867C24.1, RP11-236F9.2, ZNF19, ZNF860, ANKRD52, RPSAP45, MYL10, C12orf43, HNRNPA1P15, RP11-208G20.2, TRAF2, ZNF226, L3HYPDH, RPL10P5,
ABRA, NBPF13P, HNRNPCP3, L1TD1, H3P16, RP11-460N20.4, RSU1P2, SLC30A8, MAK, ZNF750, TYRO3P, RP11-206L10.8, RSPO1, IGHV4-39, ZNF879, ZNF44, WNT4, TRMT1L, KRT19P2, RP11-506B6.7, RP11-474D14.2, RP11-745A24.2, ARHGEF19, GTF2IP11, AMER1,
TTC41P, RP11-606M12.1, RP11-745A24.1, IGHV4-61, PRKAG3, RP11-638I2.10, CENPS-CORT, HOXA6, PASK, SIRT5, RP11-177B4.1, PHB1P19, HSPBAP1, PLN, ZNF681, VIL1, DLAT, APOH, HNRNPMP1, ZNF808, SCGB2B2, P2RY8, RP3-467N11.2, AC074019.2, CC2D2B,
SCFD1, MTX1LP, KRT10-AS1, TRIM46, CRB3, IGLC2, C4orf17, GLYAT, TNPO3, RP11-114H23.3, ACTR3C, IGHJ3, AC005176.2, MORC1, RP11-848P1.9, ABC13-48559800H2.1, KRTAP9-6, RP1-40G4P.1, VWA3B, CH17-262O2.1, RP11-36C20.1, DLL3, RPS3AP47, MCM5, BX004987.1,
SSX3, FMO1, WDR55, NBEAP1, POLR1E, PSPHP1, CDADC1, SLC35F4, RPL7P6, VMAC, RP11-10L12.2, CNN2P9, RP11-23J18.1, RAB11FIP1P1, ZNF350, BORCS7-ASMT, RP11-317N8.4, CCN6, RPL12P8, DNAAF6, BLOC1S5, ZNF575, MECR, VRK3, CRIPTO3,
RP11-266L9.1, AC136289.1, TCTN1, GUSBP1, THEM6, CFAP46, DCAF11, ZIM3, RPL7P32, PEX13, MYNN, ITFG2, ZSCAN16, DNAJB5P1, MON1B, SETP14, ULK4P1, TP53AIP1, PLCXD2, ACADM, ALG1L1P, AGBL2, NR2C2AP, CNBD2, DPPA2,
CCDC196, GPR135, ULK4P3, FGGY, PIGM, ZKSCAN4, TSACC, EARS2, RP11-290L7.5, MISP, CLDN19, PRAP1, GDNF, SPDYE8, TBCCD1, APOF, NICN1, CTD-2651B20.5, COQ7, CFAP73, PRDM6, CH17-60O17.5, CYSRT1, CCNYL2, BCAS3,
TAMM41, HNRNPA1P35, SERPINB11, RPS18P12, HAAO, KBTBD3, RP11-33O4.2, SPMIP8, HDHD2, CTC-340A15.1, PPP1R27, FANCF, CETP, FKBPL, LCAT, NPM1P32, PEF1, ANKRD30BP2, ZNF816, ZSCAN2, IMMTP1, IL21R, SPMIP4, HYAL4, TRPT1
